GOBP_HEME_METABOLIC_PROCESS
Mus musculus, MSigDB 2026.2.Mm, GO biological process

heme metabolic process

Exact source: GO:0042168

Members (40):
- Abcb10 (ATP-binding cassette, sub-family B member 10)
- Abcb6 (ATP-binding cassette, sub-family B member 6)
- Abcb7 (ATP-binding cassette, sub-family B member 7)
- Abcc2 (ATP-binding cassette, sub-family C member 2)
- Abcg2 (ATP binding cassette subfamily G member 2 (Junior blood group))
- Alad (aminolevulinate, delta-, dehydratase)
- Alas1 (aminolevulinic acid synthase 1)
- Alas2 (aminolevulinic acid synthase 2, erythroid)
- Atp5if1 (ATP synthase inhibitory factor subunit 1)
- Bdh2 (3-hydroxybutyrate dehydrogenase, type 2)
- Blvra (biliverdin reductase A)
- Blvrb (biliverdin reductase B)
- Cox10 (heme A:farnesyltransferase cytochrome c oxidase assembly factor 10)
- Cox15 (cytochrome c oxidase assembly protein 15)
- Cpox (coproporphyrinogen oxidase)
- Cyb5r4 (cytochrome b5 reductase 4)
- Cyp2a5 (cytochrome P450, family 2, subfamily a, polypeptide 5)
- Fam210b
- Fech (ferrochelatase)
- Flvcr1 (feline leukemia virus subgroup C cellular receptor 1)
- Fxn (frataxin)
- Hebp1 (heme binding protein 1)
- Hemgn (hemogen)
- Hmbs (hydroxymethylbilane synthase)
- Hmox1 (heme oxygenase 1)
- Hmox2 (heme oxygenase 2)
- Hnf1a (HNF1 homeobox A)
- Hpx (hemopexin)
- Pgrmc1 (progesterone receptor membrane component 1)
- Ppox (protoporphyrinogen oxidase)
- Slc11a2 (solute carrier family 11 (proton-coupled divalent metal ion transporters), member 2)
- Slc48a1 (solute carrier family 48 (heme transporter), member 1)
- Slc6a9 (solute carrier family 6 (neurotransmitter transporter, glycine), member 9)
- Slco1a6 (solute carrier organic anion transporter family, member 1a6)
- Snx3 (sorting nexin 3)
- Srrd (SRR1 domain containing)
- Tmem14c (transmembrane protein 14C)
- Ugt1a1 (UDP glucuronosyltransferase 1 family, polypeptide A1)
- Urod (uroporphyrinogen decarboxylase)
- Uros (uroporphyrinogen III synthase)
